# chromatin

Organism: Bos taurus
Source: Gene Ontology annotations
Aspect: cellular component
Further genes annotated only to more specific terms: 302
Evidence codes: IBA biological aspect of ancestor; IDA direct assay; IEA electronic annotation; ISS sequence or structural similarity

The ordered and organized complex of DNA, protein, and sometimes RNA, that forms the chromosome.

Genes annotated directly (11):
- BRD3 (bromodomain containing 3): is active in, IBA; IEA
- CRX (cone-rod homeobox): located in, IDA (part of retina) PMID:18854042
- GLYR1 (glyoxylate reductase 1 homolog): is active in, IBA; IEA
- KAT5 (lysine acetyltransferase 5): is active in, IEA | located in, IEA
- PARPBP (PARP1 binding protein): is active in, IBA | located in, ISS
- POLR1A (RNA polymerase I subunit A): part of, IEA
- PPP2CA (protein phosphatase 2 catalytic subunit alpha): is active in, ISS; IEA
- PPP2R1A (protein phosphatase 2 scaffold subunit Aalpha): is active in, ISS
- SIRT7 (sirtuin 7): is active in, IBA | located in, ISS; IEA
- SMARCA4 (SWI/SNF related, matrix associated, actin dependent regulator of chromatin, subfamily a, member 4): located in, IEA | is active in, IBA
- UHRF1 (ubiquitin like with PHD and ring finger domains 1): is active in, ISS | located in, ISS

Genes annotated directly: located in, IEA (160):
DSCC1, SP1, CREB3L1, PRMT5, SLX4, SMARCA1, SRF, POGZ, STAT3, MBD3, HAND2, PARK7, DDX23, WAPL, ZNF618, NR0B2, LOC786256, KLF4, NFATC1, NPM2, GATA4, ARID1A, E2F4, ZNF385A, ETV3,
STAT6, AKAP8L, CASZ1, SDR16C5, RCC1, SMAD2, NIPBL, SMARCD3, HLCS, SRCAP, HDAC2, LOC132346797, HMGN3, NCOA1, FANK1, GATA5, RIF1, SRPK1, HMGA1, NHLH2, NACC2, SETD1A, TRPS1, RXRA, ZBTB46,
ZEB2, FANCL, A0A3Q1LT45, SETD5, KLHDC3, MIXL1, MCM2, KLF2, HMGA2, NFE2L2, CENPS, IST1, TRIM28, FANCF, H2AL1Q, CBX7, PRDM10, CENPX, MACROH2A1, H1-1, CITED2, RBBP4, SMARCA2, PPP4R3B, RAD54L2,
RAD51AP1, PPP4R2, USF1, POLE3, TAL1, H2AL3, SMCR8, ANKRD17, TAF4, YY1, HMGN5, MTBP, CAMTA2, BPTF, NCOR1, CREBBP, HAT1, RELA, IPO4, FOXH1, HMGN4, PPARD, POU4F1, FANCA, STAG2,
PAX6, CHEK1, PPP4C, NCOA3, FIZ1, MEF2A, KMT2E, FER, WDR43, RAD51, EME1, TOX4, E1BC56, ATF2, PHOX2A, TIMELESS, ORC2, EBF4, AR, SIRT1, SNAI2, E2F1, MBD2, RARG, FAM47E,
STAG3, WBP2, LDB1, FANCM, MECP2, FANCB, HIF1A, HMGN1, FANCE, PCGF2, STAG1, NR1H3, KDM4C, HDAC1, IRF1, MACROH2A2, LHX3, PLK1, AFF1, ZMYND8, MYOCD, USP3, RAD21, SLF2, SFPQ,
HMGN2, NEDD4, FANCG, PHOX2B, NRIP1, SMAD3, FAAP100, ORC5, CEBPB, TAF5

Genes annotated directly: is active in, IBA (72):
- A0A3Q1LQC2
- A0A3Q1M257
- AKIRIN2 (akirin 2)
- ALKBH7 (alkB homolog 7)
- BRD2 (bromodomain containing 2)
- CHAF1A (chromatin assembly factor 1 subunit A)
- CHD3 (chromodomain helicase DNA binding protein 3)
- CHD4 (chromodomain helicase DNA binding protein 4)
- CHD6 (chromodomain helicase DNA binding protein 6)
- CHD7 (chromodomain helicase DNA binding protein 7)
- CHD8 (chromodomain helicase DNA binding protein 8)
- DPPA3 (developmental pluripotency associated 3)
- EOMES (eomesodermin)
- ESR2 (estrogen receptor 2)
- ESRRA (estrogen related receptor alpha)
- ESRRG (estrogen related receptor gamma)
- FAM111B (FAM111 trypsin like peptidase B)
- G3MX35
- G3N0R6
- G3X7M5
- HNRNPAB (heterogeneous nuclear ribonucleoprotein A/B)
- KAT6A (lysine acetyltransferase 6A)
- KAT6B (lysine acetyltransferase 6B)
- KDM3A (lysine demethylase 3A)
- KDM3B (lysine demethylase 3B)
- KDM4A (lysine demethylase 4A)
- KDM4B (lysine demethylase 4B)
- KDM5B (lysine demethylase 5B)
- KDM5C (lysine demethylase 5C)
- LEF1 (lymphoid enhancer binding factor 1)
- LOC100300042 (protein FAM47E)
- LOC101906318 (SRA stem-loop-interacting RNA-binding protein, mitochondrial)
- LOC112441545 (nucleosome assembly protein 1-like 1)
- LOC524768 (lysine-specific demethylase 4D)
- MEN1 (menin 1)
- MIS18A (MIS18 kinetochore protein A)
- NAP1L1 (nucleosome assembly protein 1 like 1)
- NAP1L4 (nucleosome assembly protein 1 like 4)
- NR6A1 (nuclear receptor subfamily 6 group A member 1)
- NSD1 (nuclear receptor binding SET domain protein 1)
- NSD2 (nuclear receptor binding SET domain protein 2)
- PDS5A (PDS5 cohesin associated factor A)
- PGR (progesterone receptor)
- PHF10 (PHD finger protein 10)
- RB1 (RB transcriptional corepressor 1)
- RBL1 (RB transcriptional corepressor like 1)
- SIN3A (SIN3 transcription regulator family member A)
- SIN3B (SIN3 transcription regulator family member B)
- SMARCAD1 (SWI/SNF-related, matrix-associated actin-dependent regulator of chromatin, subfamily a, containing DEAD/H box 1)
- SMC2 (structural maintenance of chromosomes 2)
- TARDBP (TAR DNA binding protein)
- TBR1 (T-box brain transcription factor 1)
- TBX10 (T-box transcription factor 10)
- TBX18 (T-box transcription factor 18)
- TBX2 (T-box transcription factor 2)
- TBX20 (T-box transcription factor 20)
- TBX21 (T-box transcription factor 21)
- TBX22 (T-box transcription factor 22)
- TBX6 (T-box transcription factor 6)
- TCF3 (transcription factor 3)
- TCF7 (transcription factor 7)
- TCF7L1 (transcription factor 7 like 1)
- TP53 (tumor protein p53)
- TRIM33 (tripartite motif containing 33)
- TRIM66 (tripartite motif containing 66)
- TSPY (testis specific protein, Y-linked 1)
- TSPYL1 (TSPY like 1)
- TSPYL2 (TSPY like 2)
- UXT (ubiquitously expressed prefoldin like chaperone)
- VRTN (vertebrae development associated)
- ZMIZ1 (zinc finger MIZ-type containing 1)
- ZMIZ2 (zinc finger MIZ-type containing 2)

Genes annotated directly: is active in, IEA (26):
TLE3, MSL2, NANOG, SMAD1, AURKB, FIGNL1, INTS6, SUV39H1, ARX, JUN, IRF7, SIRT6, HLTF, JAK2, MLXIPL, ZNF76, TASOR2, CTPS1, NMNAT1, CSNK2B, EP300, HDAC3, ARK2N, ARMC5, TNRC18,
MYC

Genes annotated directly: located in, IEA; ISS (4):
- TGM2 (transglutaminase 2)
- LOXL2 (lysyl oxidase like 2)
- ORC3 (origin recognition complex subunit 3)
- FAM120A (family with sequence similarity 120 member A)

Genes annotated directly: located in, ISS (12):
- BANF1 (barrier to autointegration nuclear assembly factor 1)
- BUD31 (BUD31 homolog)
- COPS9 (COP9 signalosome subunit 9)
- GATA3 (GATA binding protein 3)
- HMGB1 (high mobility group box 1)
- HNRNPK (heterogeneous nuclear ribonucleoprotein K)
- HPF1 (histone PARylation factor 1)
- NR4A1 (nuclear receptor subfamily 4 group A member 1)
- PARP1 (poly(ADP-ribose) polymerase 1)
- SMC3 (structural maintenance of chromosomes 3)
- TIPIN (TIMELESS interacting protein)
- VRK1 (VRK serine/threonine kinase 1)

Genes annotated directly: located in, ISS; IEA (4):
- HMGB2 (high mobility group box 2)
- ILK (integrin linked kinase)
- PCNA (proliferating cell nuclear antigen)
- SPRTN (SprT-like N-terminal domain)

Genes annotated directly: is active in, IBA | located in, IEA (11):
- MAU2 (MAU2 sister chromatid cohesion factor)
- PDS5B (PDS5 cohesin associated factor B)
- PPP1R10 (protein phosphatase 1 regulatory subunit 10)
- ESCO1 (establishment of sister chromatid cohesion N-acetyltransferase 1)
- ASF1A (anti-silencing function 1A histone chaperone)
- ESR1 (estrogen receptor 1)
- ASF1B (anti-silencing function 1B histone chaperone)
- TCF12 (transcription factor 12)
- KDM1A (lysine demethylase 1A)
- OIP5 (Opa interacting protein 5)
- TP63 (tumor protein p63)

Identifier: GO:0000785
Parent terms: is a cellular anatomical structure; part of chromosome
Child terms with annotated genes: histone acetyltransferase complex (74); nucleosome (127); euchromatin (43); heterochromatin (67); perichromatin fibrils (5); nucleolar chromatin (1); Swi5-Sfr1 complex (2); HULC complex (5); Set3 complex (2); FACT complex (4); CENP-A containing chromatin (7); Rpd3L-Expanded complex (2); SWI/SNF superfamily-type complex (68); Sin3-type complex (11)
